Organism: Rattus norvegicus
Source: Rat Genome Database disease ontology annotations
Evidence codes: ISO sequence orthology

Genes annotated directly (1):
- Kash5 (KASH domain containing 5): ISO from OMIM; ISO from ClinVar PMID:25741868

Disease: Primary Ovarian Insufficiency 22
A female infertility, with small to atrophic ovaries and no visible ovarian follicles. Caused by homozygous or compound heterozygous mutation in the KASH5 gene on chromosome 19q13.
Identifier: DOID:9008187
Synonyms: POF22; PREMATURE OVARIAN FAILURE 22
Parent terms: is a primary ovarian insufficiency
